lactic acidosis
Xenopus tropicalis, Alliance of Genome Resources disease annotations

A metabolic acidosis characterized by buildup of lactate.

Identifier: DOID:3650
Parent terms: is a metabolic acidosis
Child terms with annotated genes: mitochondrial DNA depletion syndrome 9 (1); mitochondrial pyruvate carrier deficiency (1); GRACILE syndrome (1); combined oxidative phosphorylation deficiency 2 (1); combined oxidative phosphorylation deficiency 3 (1); Congenital Infantile Lactic Acidosis (1)
Evidence codes: IEA electronic annotation

Associated genes (8):
- slc25a4 (solute carrier family 25 member 4): implicated via orthology, IEA based on PET9 (Sce)
- trmt5 (tRNA methyltransferase 5): implicated via orthology, IEA based on TRM5 (Sce)
- pnpla8 (patatin like phospholipase domain containing 8): implicated via orthology, IEA based on PNPLA8 (Hsa)
- pygl (phosphorylase, glycogen, liver): implicated via orthology, IEA based on PYGL (Hsa), Pygl (Rno)
- iscu (iron-sulfur cluster assembly enzyme): implicated via orthology, IEA based on ISCU (Hsa)
- lyrm7 (LYR motif containing 7): implicated via orthology, IEA based on MZM1 (Sce)
- slc25a5 (solute carrier family 25 member 5): implicated via orthology, IEA based on PET9 (Sce)
- dlat (dihydrolipoamide S-acetyltransferase): implicated via orthology, IEA based on dlat (Dre)

Further genes annotated to more specific terms (6):
bcs1l, tsfm, mrps16, mpc1, suclg1, dld
